# SLK

Organism: Homo sapiens
Source: Harmonizome dataset Pathway Commons Protein-Protein Interactions
Set type: interacting protein
Association: protein-protein associations from low-throughput or high-throughput protein-protein interaction data
Measurement: association by data aggregation

STE20-like kinase.  (NCBI Entrez Gene Database, 9748)

Genes (776):
AAK1, ABL1, ABL2, ABO, ACACA, ACAD11, ACOX3, ACTB, ACTBL2, ACTG1, ACTN1, ACTN4, ACTR1A, ACVR1, ACVR1B, ACVR2B, ADAM28, ADCK1, ADD1, ADK, AFF4, AHCY, AIFM1, AKR7A2, ALB,
ALDH3A2, ALDOA, ALK, ALPK3, AMPD1, ANAPC5, ANAPC7, ANP32A, ANXA1, ANXA11, ANXA2, ANXA4, ANXA6, ANXA7, AP1B1, AP2A1, AP2A2, AP2B1, AP2M1, AP3D1, AP3S1, APOL2, ARAF, ARCN1, ARF1,
ARF4, ARF5, ARG1, ARHGEF7, ARPC3, ATAD3B, ATF2, ATG3, ATG4B, ATG7, ATM, ATP1A2, ATP5F1A, ATP5F1B, ATP5F1C, ATR, AURKA, AURKB, AXL, AZI2, BAG4, BCAS2, BCKDHA, BLK, BMP2K,
BMPR1A, BRAF, BRD3, BRD4, BRIX1, BTK, BZW1, C18orf32, C1QBP, C2CD5, C8orf33, CAD, CALR, CAMK2A, CAMK2B, CAMK2D, CAMK2G, CAMKK2, CAND1, CAPZA1, CASP3, CBR3, CBS, CCNH, CCT2,
CD44, CD46, CD81, CD9, CDC42, CDC42BPB, CDC5L, CDK1, CDK12, CDK13, CDK2, CDK3, CDK5, CDK7, CDK9, CFL1, CHD4, CHMP4B, CKB, CLDN3, CLINT1, CLK1, CLSTN1, CLTC, CLTCL1,
CNN2, CNN3, COA6, COPB1, COPG1, COPG2, COPZ1, COQ8A, COXFA4, CPNE1, CPSF1, CPSF6, CSE1L, CSK, CSNK1A1, CSNK1A1L, CSNK1D, CSNK1E, CSNK1G1, CSNK1G2, CSNK1G3, CSNK2A1, CSNK2A2, CSNK2B, CST4,
CSTB, CTPS1, CTSA, CUL3, DAP3, DAZAP1, DCK, DCTPP1, DDB1, DDR1, DDX1, DDX17, DDX21, DDX24, DDX27, DDX3X, DDX5, DGAT2L7P, DHX15, DHX30, DHX57, DHX9, DKC1, DNAAF4, DNAJA1,
DNAJC10, DNM2, DOCK1, DOCK5, DOK1, DOK2, DPP3, DSP, DUT, DYNC1LI1, DYRK1A, EEF1A1, EEF1A2, EEF1B2, EEF1G, EEF2, EFTUD2, EIF2AK1, EIF2AK4, EIF3J, EIF4A1, EIF5A, EIF6, ELAVL1, EML4,
ENO1, ENO2, EPB41, EPB41L2, EPHA2, EPHA5, EPHA7, EPHB1, EPHB2, EPHB3, EPHB4, ETF1, EWSR1, EXOSC1, EXOSC10, EXOSC2, EXOSC4, EXOSC9, EZR, FASN, FAU, FBL, FEN1, FER, FES,
FGFR1, FGR, FLCN, FLNA, FLNB, FLNC, FNIP1, FRYL, FTSJ3, FUS, FYN, G3BP1, GABARAP, GABARAPL2, GAK, GAPDH, GAPVD1, GAR1, GBE1, GET3, GET4, GFAP, GFPT1, GLA, GMPPA,
GNL3, GPC4, GPC6, GRAMD1A, GRSF1, GRWD1, GSK3A, GSK3B, GSTP1, GTF2I, H1-0, H1-10, H1-2, H2AC4, H2AZ2, H2BC13, H2BC21, H4C6, HACD3, HADHA, HADHB, HAT1, HCK, HGS, HIPK1,
HLA-A, HLA-B, HNRNPA0, HNRNPA1, HNRNPA2B1, HNRNPA3, HNRNPAB, HNRNPC, HNRNPD, HNRNPDL, HNRNPF, HNRNPH1, HNRNPH2, HNRNPH3, HNRNPK, HNRNPL, HNRNPM, HNRNPR, HNRNPU, HP1BP3, HPRT1, HRNR, HSD17B10, HSD17B4, HSDL2,
HSP90AA1, HSP90AA2P, HSP90AB1, HSP90B1, HSPA1B, HSPA1L, HSPA4, HSPA5, HSPA6, HSPA7, HSPA8, HSPA9, HSPD1, HSPE1, HSPH1, IARS1, IFIT5, IGF1R, IGF2BP1, IGF2BP2, IGF2BP3, IKBKE, ILF2, ILF3, INPPL1,
INSR, IPO5, IPO7, IQGAP1, IQGAP2, IRAK1, ITGA2, ITGA3, ITGA6, ITGB1, ITGB4, JAK1, JAK2, KBTBD6, KCNH2, KEAP1, KHSRP, KIF5A, KIF5B, KIT, KPNB1, KRT1, KRT10, KRT13, KRT14,
KRT16, KRT2, KRT24, KRT5, KRT6C, KRT71, KRT75, KRT9, KYAT3, LARP1, LDHA, LGALS3BP, LGMN, LIMK1, LIMK2, LIMS1, LLGL1, LRRC57, LRRFIP1, LSM14A, LSM2, LYAR, LYN, MAD2L1, MAGED2,
MAP2K2, MAP3K1, MAP3K11, MAP3K2, MAP3K3, MAP3K4, MAP4, MAP4K2, MAP4K3, MAP4K5, MAPK1, MAPK14, MAPK15, MAPK3, MAPK6, MAPK9, MARCKS, MARCKSL1, MARK1, MARK2, MARK3, MARK4, MATR3, MAZ, MCM3,
MCMBP, MDH2, MELK, MERTK, MIF, MLLT1, MNAT1, MOV10, MPP2, MSH6, MSN, MST1R, MTHFD1, MTOR, MTREX, MX1, MYBBP1A, MYH14, MYH9, MYL12A, MYL12B, MYL6, MYL6B, MYO1D, NAA15,
NACA, NAP1L1, NAP1L4, NCK2, NCOA7, NEDD4, NEK11, NEK9, NIBAN2, NIP7, NIPSNAP1, NIPSNAP2, NKRF, NLK, NONO, NOP2, NPM1, NQO2, NSMAF, NTRK1, NUAK1, NUCLEOLIN, NUDC, NUDT1, NUDT16L1,
NUDT21, NUP210, NUP88, NXF1, PABPC1, PABPC4, PAK4, PCBD1, PCBP1, PDE4A, PDHA1, PDHB, PDIA6, PDPK1, PDXK, PDZK1, PFAS, PFKL, PFKM, PFKP, PFN1, PGAM5, PHACTR4, PHKG2, PIK3C2A,
PIP, PIP4K2C, PITPNB, PKMYT1, PKN1, PKN3, PLA2G4A, PLEC, PLK1, PLK4, PLOD1, PLRG1, PLXNB2, POFUT2, POLR1A, PPA1, PPIA, PPP1CC, PPP2CA, PPP2R1A, PPP2R2B, PRDX1, PRDX2, PRDX3, PRDX4,
PRH2, PRKAA1, PRKAB1, PRKAB2, PRKAG1, PRKCA, PRKCB, PRKCD, PRKCG, PRKCI, PRKCQ, PRKCZ, PRKD2, PRKDC, PRPF19, PRPF6, PRRC1, PSMB1, PSMC4, PSME3, PTBP1, PTGFRN, PTK2, PTK2B, PTPN18,
PUF60, PWP1, RAB11A, RAB1A, RAB21, RAB3GAP2, RAB5A, RAB5B, RAB5C, RAB7A, RAB8A, RABL2A, RABL6, RAC1, RAC2, RACK1, RALB, RANBP6, RANGAP1, RBBP4, RBM14, RBM28, RBM39, RBM45, RBMXL2,
RCBTB1, RCN2, RDX, RFC5, RHOC, RHOG, RIPK2, RNMT, RO60, ROCK2, RPF2, RPL10, RPL10A, RPL10L, RPL11, RPL12, RPL13, RPL14, RPL15, RPL18, RPL18A, RPL19, RPL21, RPL22, RPL23,
RPL23A, RPL24, RPL26L1, RPL27, RPL28, RPL3, RPL30, RPL31, RPL36, RPL37A, RPL4, RPL5, RPL6, RPL7A, RPL7L1, RPL8, RPLP0, RPLP1, RPLP2, RPRD1B, RPS10, RPS13, RPS14, RPS15A, RPS16,
RPS17, RPS18, RPS2, RPS20, RPS23, RPS24, RPS25, RPS3, RPS4X, RPS5, RPS6, RPS6KA1, RPS6KA2, RPS6KA3, RPS6KA4, RPS6KA6, RPS7, RPS8, RPS9, RRP1, RRS1, RSL1D1, RTCB, S100A9, SACK1A,
SAMHD1, SAR1B, SARNP, SASS6, SDHA, SDHB, SEC16A, SEC23A, SEC23B, SEC24A, SEC24B, SEC24C, SEPTIN11, SEPTIN2, SEPTIN7, SEPTIN9, SERBP1, SERPINH1, SF3B1, SF3B3, SFPQ, SGK1, SHC1, SIK2, SIK3,
SLC25A3, SLC25A5, SLC25A6, SMARCB1, SNRNP200, SNRNP70, SNRPA, SNRPB, SNRPC, SNRPD1, SNRPD2, SNRPD3, SNRPE, SNRPG, SNX2, SORBS1, SPEG, SPTAN1, SPTBN1, SQSTM1, SRC, SRP14, SRP54, SRP68, SRP72,
SRRM2, SRSF1, SRSF10, SRSF3, SRSF5, SRSF7, SSB, SSBP1, SSR4, SSRP1, STBD1, STK16, STK4, STX3, STX7, SYK, SYNCRIP, TAF15, TANK, TAOK1, TAOK3, TBC1D15, TBK1, TBKBP1, TCP1,
TEC, TEFM, TESK2, TEX10, TFG, TGFBR1, THOC6, TIA1, TIAL1, TIMM50, TMEM160, TMEM94, TMX1, TNFRSF14, TNIK, TNK1, TNK2, TNRC6B, TOP1, TPD52, TPI1, TRA2A, TRAF2, TRAP1, TRAPPC3,
TRIM28, TSC22D4, TSR1, TSR2, TTC4, TTN, TUBA1B, TUBA1C, TUBA4A, TUBB, TUBB1, TUBB2A, TUBB4B, TUFM, TXN, TYK2, U2AF1, U2AF2, U2SURP, UBA52, UBC, ULK3, UNC80, VIM, VPS4B,
VSNL1, VTA1, VWA8, WASF2, WASHC2C, WASHC3, WASHC4, WBP2, WDFY3, WDR77, WEE1, XRCC5, XRCC6, XRN2, YAE1, YBX1, YBX3, YES1, YTHDC2, YTHDF2, YWHAE, YWHAQ, YWHAZ, ZC3H4, ZC3HAV1L,
ZNF510

Link: http://www.ncbi.nlm.nih.gov/gene/9748
